# Polymyxinum

Organism: Homo sapiens
Source: DSigDB
Evidence: text mining of abstracts

Genes named with it (4):
- IL6 (interleukin 6): PMID 20932249, 21249206, 22884251, 21273029, 21273029, 20655065
- IRF6 (interferon regulatory factor 6): PMID 23008349, 23887184, 23070157, 21055353, 23342088, 24516349
- KSR1 (kinase suppressor of ras 1): PMID 24788434, 24366740, 23602463, 23158814, 20807941
- TLR4 (toll like receptor 4): PMID 21965665, 22216004, 22216004, 21492167, 21492167
